Organism: Homo sapiens
Source: miEAA, NPInter mature

microRNAs (8):
- hsa-miR-877-3p
- hsa-miR-483-3p
- hsa-miR-342-3p
- hsa-miR-612
- hsa-miR-373-3p
- hsa-miR-616-3p
- hsa-miR-183-3p
- hsa-miR-25-3p

microRNA set: TRAF3IP1
